Organism: Homo sapiens
Source: Harmonizome dataset HuGE Navigator Gene-Phenotype Associations
Set type: phenotype
Association: gene-phenotype associations by automated GWAS curation
Measurement: genetic association by text-mining

Genes (10):
BHLHA15 BRK1 EPAS1 HIF1A HIF3A RET SDHB SDHC SDHD VHL

Gene set: von Hippel-Lindau Disease
OMIM mapping confirmed by DO. [LS]. (Human Disease Ontology, DOID_14175)
